Organism: Homo sapiens
Source: ChEA3, ARCHS4 co-expression library
Content: the 300 genes whose expression follows the factor's most closely across public RNA-seq samples

Co-expressed genes (300):
PRELID1, COX5A, SNRPB, MRPL11, C1QBP, LSM4, AURKAIP1, PSMA7, PPP1CA, GADD45GIP1, NHP2, HSD17B10, MRPS34, MRPS26, YIF1A, TOMM5, MRPL41, EIF4EBP1, CYC1, DTYMK, RANBP1, PSMB1, POP7, MRPL12, NUDC,
ATP5MC1, NME1, GNG5, EIF6, TMEM147, ADRM1, PHB1, WDR18, DNPH1, PFN1, CHCHD2, UQCRC1, MRPL37, NDUFB10, POLR2L, MYDGF, NDUFAB1, RPL15, LMAN2, LAGE3, PDCD5, NME2, SLC25A1, ITPA, HINT2,
IFRD2, ARL6IP4, SEC13, EMC6, NDUFB11, GCSH, COPE, SNRPD2, SRM, ROMO1, PFDN2, TIMM13, STOML2, MRPL21, ECH1, POLR2E, RPS15, PSMB3, SRSF9, RPS19BP1, AP2S1, NAXE, THOC3, DCTPP1, MRPL51,
PSMD8, EBP, CKS1B, TRMT112, LSM7, MEA1, SIVA1, ATP5MF, DDT, CNPY2, MIF, NAA10, ECHS1, TIMM17B, TIMM10, PSMC3, GCHFR, RPL18, NDUFAF3, ANAPC11, MRPL24, PRDX4, UQCRFS1, POLR2J, PPP4C,
MRPL23, HIGD2A, PPIA, BRMS1, ALG3, MRPS15, HSPBP1, TOMM6, POLD2, CDK2AP2, NOL7, BCL2L12, CCDC86, APRT, NDUFS8, IMP3, RUVBL2, SNRPC, LSM2, MDH2, JTB, PMF1, YDJC, RPS5, EDF1,
NDUFB6, PSMB7, RCE1, MZT2B, NUBP2, PHPT1, CENPN, SNRNP25, PSMD4, NT5C, RNF181, PQBP1, RPUSD3, MRPL28, NDUFA11, CENPM, RNASEH2A, PRDX1, TMEM160, TUBG1, DCXR, MRPL4, BRK1, UQCRQ, TUFM,
TK1, CLTA, MRPS24, BANF1, MRPL55, LSM3, SNRPD3, COA4, PARK7, PSMB6, ECI1, EBNA1BP2, POLR2F, COX6A1, PSMB5, AMBP, SSNA1, CLIC1, SF3B5, MPC2, RNF126, MRPL16, NDUFB8, PSMB2, MRPL20,
COX6B1, NAA38, COPS6, MRPL58, FEN1, MRPL52, RAN, PAM16, GPX4, GMNN, SNU13, MTCH2, UQCR11, SCAND1, JAGN1, MRPL38, NUDT8, CHCHD4, RITA1, OIP5, COX4I1, EXOSC3, RPL29, MRPL14, ETFA,
RBM42, MRPS12, HSPE1, SDHB, DGCR6L, MRPS7, NME4, GTF3C6, UBE2T, SEC61B, AIP, GCAT, TOMM22, PSMA4, THOC6, PA2G4, NDUFA13, MRPL2, GALK1, PUSL1, POLE4, FUCA2, CCDC124, PTRHD1, NOP16,
NDUFS5, PGP, COX8A, BCKDK, CIAO2B, ATP5F1B, MTFP1, HDHD5, SSR2, TPI1, GTF2A2, RFC2, NUDT1, FARSA, GAMT, PYM1, ZDHHC12, NDUFA7, AURKB, TIMM8B, UBE2L3, MALSU1, CFL1, SLBP, COPRS,
MAD2L2, DUT, MTX1, NDUFV1, UBE2J2, ATP5PO, NDUFA2, EXOSC5, HMGN2, MRPL17, PHB2, POLR2I, RRP9, MRPL57, ILF2, NXT1, MRPS2, MDK, ADSL, APEX1, SCO2, BOLA3, RPL8, PRMT1, TMEM177,
CENPW, GSTP1, SERF2, NDUFB4, NDUFA8, CDC20, NDUFC2, ZWINT, PSPH, EIF3G, AKR7A2, GRWD1, EIF4A3, TIMCC, MRPL22, LAMTOR4, TRAPPC2L, MRPL34, EMG1, SMARCB1, PSMD14, CD320, GTF3A, SURF1, MRPL18

Transcription factor: ZNF511 (zinc finger protein 511)
